Organism: Gallus gallus
Source: Gene Ontology annotations
Aspect: biological process
Evidence codes: IEA electronic annotation

Genes annotated directly (1):
- THEMIS (thymocyte selection associated): involved in, IEA

Further genes annotated to more specific terms (2):
GLI3, SHH

GO term: negative T cell selection
The process of elimination of immature T cells which react strongly with self-antigens.
Identifier: GO:0043383
Synonyms: negative T lymphocyte selection; negative T-cell selection; negative T-lymphocyte selection
Parent terms: is a T cell selection
Child terms with annotated genes: negative thymic T cell selection (2)
